Organism: Canis lupus familiaris
Source: Gene Ontology annotations
Aspect: molecular function
Evidence codes: IEA electronic annotation

Genes annotated directly (1):
- SIRT6 (sirtuin 6): enables, IEA

GO term: NAD-dependent protein depalmitoylase activity
Catalysis of the reaction: N6-octadecanoyl-L-lysyl-[protein] + NAD+ + H2O = octadecanoyl-ADP-D-ribose + L-lysyl-[protein] + nicotinamide.
Identifier: GO:0140774
Parent terms: is a acyltransferase activity, transferring groups other than amino-acyl groups
